pontocerebellar
Homo sapiens, Harmonizome dataset GeneRIF Biological Term Annotations

Set type: biological term
Association: gene-biological term associations from literature-supported statements describing functions of genes
Measurement: association by literature curation

Genes (8):
AMPD2, CCDC88C, EXOSC3, RARS2, SPTAN1, TSEN54, VLDLR, VRK1
